Gene list: steatitis
Species: Homo sapiens
Database: Harmonizome dataset DISEASES Text-mining Gene-Disease Association Evidence Scores
Set type: disease
Association: gene-disease associations from automated text-mining of biomedical literature
Measurement: association by text-mining

Genes (7):
ADAR, FOXL2, GGT1, ACP3, GPX5, GPX4, GPX1
